Relations of Homo sapiens GPR22 in curated interaction databases, through Pathway Commons

GPR22 interacts with ARGLU1 (IntAct) [PMID 30698747]; CEBPE (IntAct/BioGRID) [PMID 21988832]; NFATC4 (IntAct/BioGRID) [PMID 21988832]; TFAP2C (IntAct/BioGRID) [PMID 21988832].